Organism: Mus musculus
Source: RegNetwork

Targets (11):
- Acaca (acetyl-Coenzyme A carboxylase alpha)
- Ogt (O-linked N-acetylglucosamine (GlcNAc) transferase (UDP-N-acetylglucosamine:polypeptide-N-acetylglucosaminyl transferase))
- Acacb (acetyl-Coenzyme A carboxylase beta)
- Fasn (fatty acid synthase)
- Bhlhe40 (basic helix-loop-helix family, member e40)
- Prkag2 (protein kinase, AMP-activated, gamma 2 non-catalytic subunit)
- Prkaa2 (protein kinase, AMP-activated, alpha 2 catalytic subunit)
- Prkab2 (protein kinase, AMP-activated, beta 2 non-catalytic subunit)
- Mlx (MAX-like protein X)
- Agpat1 (1-acylglycerol-3-phosphate O-acyltransferase 1)
- Ywhab (tyrosine 3-monooxygenase/tryptophan 5-monooxygenase activation protein, beta polypeptide)

Regulator: Mlxipl (MLX interacting protein-like)
